protein phosphatase type 1 complex
Gallus gallus, Gene Ontology annotations

A protein complex that possesses magnesium-dependent protein serine/threonine phosphatase (AMD phosphatase) activity, and consists of a catalytic subunit and one or more regulatory subunits that dictates the phosphatase's substrate specificity, function, and activity.

Identifier: GO:0000164
Parent terms: is a protein serine/threonine phosphatase complex; part of cytoplasm
Child terms with annotated genes: PTW/PP1 phosphatase complex (5)
Aspect: cellular component
Evidence codes: IBA biological aspect of ancestor; IEA electronic annotation; ISS sequence or structural similarity

Genes annotated directly (5):
- A0A8V0Y9D4: part of, IBA; IEA
- HRAS (HRas proto-oncogene, GTPase): part of, IEA
- PPP1CA (protein phosphatase 1 catalytic subunit alpha): part of, IEA
- PPP1CC (protein phosphatase 1 catalytic subunit gamma): part of, IEA
- SHOC2 (SHOC2, leucine rich repeat scaffold protein): part of, IEA; ISS

Genes annotated directly: part of, IBA (4):
GINS4, LOC121111712, PPP1R3A, PPP1R3D

Further genes annotated to more specific terms (3):
- PPP1CB (protein phosphatase 1 catalytic subunit beta)
- WDR82 (WD repeat domain 82)
- PPP1R12A (protein phosphatase 1 regulatory subunit 12A)
